Organism: Homo sapiens
Source: Enrichr library Rare Diseases GeneRIF ARCHS4 Predictions
Set type: genes associated with a disease
Resource: https://www.ncbi.nlm.nih.gov/gene/about-generif

Genes (200):
ACSL1 ADA2 ADAM8 ADCY7 ADGRE2 ADGRE5 ADORA2A AKNA AMPD3 AOAH AP5B1 APBB1IP APOBR APOL3 AQP9 ARAP1 ARHGAP25 ARHGAP27 ARHGAP30 ARHGAP4 ARHGAP45 ARRB2 BCL3 C3AR1 C5AR1
CASP4 CASP5 CCR1 CCR5 CCRL2 CD274 CD4 CD40 CD48 CD53 CD68 CDC42SE1 CEBPB CORO1A CSF2RB CTSS CTSZ CYBA CYTH1 CYTH4 DHX58 DOCK2 EFHD2 EHBP1L1 EHD1
ELF4 EMILIN2 EVI2B FCER1G FCGRT FERMT3 FGR FMNL1 GBP2 GMIP GPR132 GPR84 GPSM3 GRAMD1A GRN HCK HCLS1 HELZ2 HK3 HLA-A HLA-B HLA-DRB1 HLA-E ICAM1 IFI30
IFI35 IFNGR2 IL10RA IL17RA IL4R IL6R IRF1 IRF5 IRF9 ISG20 ITGAX JAK3 LAPTM5 LCP1 LCP2 LGALS9 LILRA6 LILRB1 LILRB2 LILRB3 LILRB4 LITAF LRRC25 LSP1 LYN
MAN2B1 MGAT1 MMP19 MOB3C MPEG1 MSC MX2 MYD88 MYO1F MYO1G MYO9B NCF1 NCF1B NCF1C NCF2 NCF4 NCKAP1L NFKB1 NFKB2 NFKBIE NINJ1 NLRC5 NOD2 NPL OAS2
OASL OGFR OSCAR PARP10 PARP12 PARP14 PARVG PFKFB3 PIK3AP1 PIK3CD PIK3R5 PILRA PLAUR PLCB2 PLEKHO1 PLEKHO2 PPM1M PPP1R18 PRKCD PSTPIP1 PTAFR PTPN6 RAC2 RASSF5 RELB
RHOG RIN3 RNF19B RPS6KA1 RUNX3 SBNO2 SECTM1 SELPLG SIGLEC1 SIGLEC9 SIRPA SLAMF1 SLAMF7 SLC15A3 SLC43A2 SMAP2 SOCS1 SOCS3 SPI1 SQOR STAT5A STAT6 STX11 STXBP2 TAP1
TBXAS1 TCIRG1 TGFB1 THEMIS2 TICAM1 TLR2 TLR8 TMEM127 TNFAIP2 TNFAIP8 TNFRSF14 TNFRSF1B TNIP1 TOM1 TRAF1 TRIM25 TYMP TYROBP UNC93B1 VASP VAV1 VSIR WAS WIPF1 ZC3H12A

Gene list: Wegener's granulomatosis
